Organism: Mus musculus
Source: miEAA, miRPathDB GO Biological process mature

microRNAs (4):
- mmu-miR-133b-3p
- mmu-miR-135a-5p
- mmu-miR-2861
- mmu-miR-135b-5p

microRNA set: reproduction
